Organism: Danio rerio
Source: FishEnrichr library Phenotype GeneRIF Predicted zscore
Set type: genes predicted for the term from their co-expression with genes already linked to it

Genes (80):
- otpa (orthopedia homeobox a)
- itgav (integrin subunit alpha V)
- twist3 (twist3)
- dbx1b (developing brain homeobox 1b)
- jag1b (jagged canonical Notch ligand 1b)
- tmsb4x (thymosin beta 4 X-linked)
- cav3 (caveolin 3)
- frem2a (FRAS1 related extracellular matrix 2a)
- col4a5 (collagen type IV alpha 5 chain)
- mdka (midkine a)
- ngs (notochord granular surface)
- foxc1b (forkhead box C1b)
- cdon (cell adhesion associated, oncogene regulated)
- fgfr3 (fibroblast growth factor receptor 3)
- yap1 (Yes1 associated transcriptional regulator)
- egfl6 (EGF like domain multiple 6)
- tp63 (tumor protein p63)
- col11a2 (collagen, type XI, alpha 2)
- neurog1 (neurogenin 1)
- pitx3 (paired-like homeodomain 3)
- cav1 (caveolin 1)
- fras1 (Fraser extracellular matrix complex subunit 1)
- jupa (junction plakoglobin a)
- pou3f2b (POU class 3 homeobox 2b)
- ackr3b (atypical chemokine receptor 3b)
- tbx18 (T-box transcription factor 18)
- rpl22 (ribosomal protein L22)
- ntn1b (netrin 1b)
- lama5 (laminin subunit alpha 5)
- tbx2a (T-box transcription factor 2a)
- spry4 (sprouty homolog 4 (Drosophila))
- net1 (neuroepithelial cell transforming 1)
- and1 (actinodin1)
- col2a1a (collagen, type II, alpha 1a)
- lrp5 (low density lipoprotein receptor-related protein 5)
- prdm12b (PR domain containing 12b)
- notch3 (notch receptor 3)
- slit3 (slit homolog 3 (Drosophila))
- smad1 (SMAD family member 1)
- epha4a (eph receptor A4a)
- col4a6 (collagen, type IV, alpha 6)
- plod1a (procollagen-lysine, 2-oxoglutarate 5-dioxygenase 1a)
- shha (sonic hedgehog signaling molecule a)
- isl2a (ISL LIM homeobox 2a)
- mmp2 (matrix metallopeptidase 2)
- tnnt3a (troponin T type 3a (skeletal, fast))
- hapln1a (hyaluronan and proteoglycan link protein 1a)
- nr2e1 (nuclear receptor subfamily 2, group E, member 1)
- col1a1b (collagen, type I, alpha 1b)
- meis1b (Meis homeobox 1 b)
- aqp3a (aquaporin 3a)
- cyp26b1 (cytochrome P450 family 26 subfamily B member 1)
- sparc (secreted protein, acidic, cysteine-rich (osteonectin))
- col18a1a (collagen type XVIII alpha 1 chain a)
- sox9a (SRY-box transcription factor 9a)
- col9a1b (collagen, type IX, alpha 1b)
- mmp14a (matrix metallopeptidase 14a (membrane-inserted))
- tgfb3 (transforming growth factor, beta 3)
- col12a1b (collagen, type XII, alpha 1b)
- dlx5a (distal-less homeobox 5a)
- lum (lumican)
- hoxd4a (homeobox D4a)
- lfng (LFNG O-fucosylpeptide 3-beta-N-acetylglucosaminyltransferase)
- itga8 (integrin subunit alpha 8)
- col1a1a (collagen, type I, alpha 1a)
- nr2f1a (nuclear receptor subfamily 2, group F, member 1a)
- dla (deltaA)
- wnt16 (wingless-type MMTV integration site family, member 16)
- boc (BOC cell adhesion associated, oncogene regulated)
- anxa3a (annexin A3a)
- pax9 (paired box 9)
- jdp2b (Jun dimerization protein 2b)
- creb3l2 (cAMP responsive element binding protein 3 like 2)
- cyp26c1 (cytochrome P450 family 26 subfamily C member 1)
- s1pr1 (sphingosine-1-phosphate receptor 1)
- rpl36 (ribosomal protein L36)
- otpb (orthopedia homeobox b)
- gli2a (GLI family zinc finger 2a)
- cdkn1ca (cyclin dependent kinase inhibitor 1Ca)
- ascl1b (achaete-scute family bHLH transcription factor 1b)

Gene set: goblet cell
